Gene set: Astrocytoma
Species: Homo sapiens
Database: Harmonizome dataset CTD Gene-Disease Associations
Description: A glial tumor of the brain or spinal cord showing astrocytic differentiation. It includes the following clinicopathological entities: pilocytic astrocytoma, diffuse astrocytoma, anaplastic astrocytoma, pleomorphic xanthoastrocytoma, subependymal giant cell astrocytoma, and glioblastoma.. Neoplasms of the brain and spinal cord derived from glial cells which vary from histologically benign forms to highly anaplastic and malignant tumors. Fibrillary astrocytomas are the most common type and may be classified in order of increasing malignancy (grades I through IV). In the first two decades of life, astrocytomas tend to originate in the cerebellar hemispheres; in adults, they most frequently arise in the cerebrum and frequently undergo malignant transformation (MeSH).|Neoplasms of the brain and spinal cord derived from glial cells which vary from histologically benign forms to highly anaplastic and malignant tumors. Fibrillary astrocytomas are the most common type and may be classified in order of increasing malignancy (grades I through IV). In the first two decades of life, astrocytomas tend to originate in the cerebellar hemispheres; in adults, they most frequently arise in the cerebrum and frequently undergo malignant transformation. (From Devita et al., Cancer: Principles and Practice of Oncology, 5th ed, pp2013-7; Holland et al., Cancer Medicine, 3d ed, p1082) (Experimental Factor Ontology, EFO_0000272)
Link: http://ctdbase.org/detail.go?type=disease&acc=MESH:D001254
Set type: disease
Association: gene-disease associations by manual literature curation
Measurement: association by literature curation

Genes (24):
PTPN11, TP53, LATS2, LATS1, FGFR1, HIF1A, NF1, NDRG1, NTRK2, HEY2, BRAF, MMP3, NOTCH1, NOTCH2, KRAS, ACVR1, DLL3, KIAA1549, MMP9, HEY1, MGMT, FOXF2, INA, GOLGA8B
